# gastrulation with mouth forming second

Organism: Gallus gallus
Source: Gene Ontology annotations
Aspect: biological process
Evidence codes: ISA sequence alignment; ISS sequence or structural similarity

A gastrulation process in which the initial invagination becomes the anus and the mouth forms second.

Genes annotated directly (3):
- ATVR1 (serine/threonine-protein kinase receptor): involved in, ISA PMID:10885742
- UGDH (UDP-glucose 6-dehydrogenase): involved in, ISS
- LHX1 (LIM homeobox 1): involved in, ISS

Further genes annotated to more specific terms (4):
CRB2 PRICKLE1 TSKU ZIC3

Identifier: GO:0001702
Synonyms: deuterostomic gastrulation
Parent terms: is a gastrulation
Child terms with annotated genes: ingression involved in gastrulation with mouth forming second (1); primitive streak formation (4)
